Phenotype: decreased somatotroph secretory granule number
Species: Mus musculus
Database: Mouse Genome Informatics, Mammalian Phenotype annotations of single-gene genotypes
Description: decreased number of vesicles derived from the golgi that contain somatotropin growth hormone to be released at the cell surface
Identifier: MP:0008436
Synonyms: decreased somatotroph secretory vesicle number; reduced somatotroph secretory granule number
Parent terms: is a abnormal somatotroph morphology
Child terms with annotated genes: absent somatotroph secretory granules (1)

Genes whose perturbation gives this phenotype (2):
- Ghrhr (growth hormone releasing hormone receptor): Ghrhr<lit>/Ghrhr<lit> PMID:6194978
- Kl (klotho): Kl<kl>/Kl<kl> PMID:9363890
